# Acute pharyngitis

Organism: Homo sapiens
Source: Enrichr library PheWeb 2019
Set type: genes mapped to variants associated with a trait
Resource: http://pheweb.sph.umich.edu/

Genes (40):
TAP1 AVPR1B JPT2 CDH6 ALK ZFX AGBL4 SLC35F3 TTK SLC35B3 AL445989.1 ENPP4 MAPK8IP3 ENSG00000250264 SYT16 TMEM263 NCAM2 EYA4 DCAF8L2 LA16C-431H6.6 POU2F1 SGCZ TLE1 ATG4C NRXN3
MAPK1 WWC2 CCDC149 CTNNA2 TAP2 CNTN4 C21orf91 PIEZO2 ZNF326 CRAMP1 PITPNB BCKDHB PSMB9 MCTP2 PLXNA4
